Phenotype: nerve
Species: Drosophila melanogaster
Database: FlyBase phenotype annotations (phenotypic class, or the anatomical structure affected)
Description: A bundle of axons connecting the peripheral nervous system to the central nervous system.
Identifier: FBbt:00005105
Parent terms: is a neuron projection bundle; part of peripheral nervous system
Child terms with annotated genes: embryonic/larval optic stalk (12); optic nerve (26); supraesophageal nerve (45); larval intersegmental nerve (90); larval segmental nerve (70); mesothoracic nerve (21); metathoracic nerve (2); abdominal nerve (82); embryonic/larval recurrent nerve (3); adult stomodeal nerve (3); embryonic/larval head nerve (27); adult leg nerve (1); frontal nerve (2)

Genes whose perturbation gives this phenotype (4):
- wupA (wings up A): wupA<5051> PMID:8052239
- ac (achaete): ac<Hw-1> (ectopic) PMID:7768184
- Ret (Ret oncogene): Ret<LM1> (larval stage) PMID:29361562
- gcm (glial cells missing): gcm<34> (embryonic stage) PMID:8565824; gcm<26> (embryonic stage) PMID:8565824; gcm<N7-4> (embryonic stage) PMID:8565824

Further genes annotated to more specific terms (193):
14-3-3epsilon, aay, ab, Abi, Abl, abs, ACOX1, alf, alphaCOP, anon-II-E9, anon-VI-C4, anon-VII-C7, anon-VII-I8, anon-VIII-E7, anon-XII-F3, aos, Ask1, Atg16, Atg5, Atg8a, ato, babo, bdl, beat-Ia, BicD,
btn, btv, Ca-alpha1D, cac, caps, CdGAPr, Cdk5alpha, CG8814, chb, cher, chic, ckn, comm, Con, croc, cta, Cyfip, DAAM, daw, Dhc64C, disco, dock, dpr10, drpr, Dscam1,
ena, EndoGI, eve, exd, exex, Fak, Fas3, fend, fog, foi, for, fra, frac, gammaCOP, gig, gl, Gli, grn, Gyc76C, haf, Hem, hep, HGTX, hh, hid,
hiw, hkb, Hsc70-4, if, inaE, Ir25a, jok, kermit, Khc, knax, l(3)01728, LanA, Lar, lic, Lim1, Lim3, LIMK1, Lis-1, lola, lz, mam, Mef2, mew, Mical, mir-8,
Mitofilin, Mkk4, Mmp1, Mmp2, Mp, msn, N, nate, Ncc69, Ndg, NetB, nocte, nompA, nompB, nompC, nompE, nompF, nompI, nompJ, Nrg, NT1, Ntan1, numb, Oli, oop,
Oseg4, otk, p130CAS, pbl, pk, Pka-R2, PlexA, PlexB, plum, pnt, pod1, pros, Ptp10D, Ptp52F, Ptp69D, Ptp99A, pum, put, rambl, rempA, rempD, repo, RhoGAPp190, roam, robl,
Rubicon, Sar1, Sarm, sbr, SCAR, sd, SelR, Sema1a, Sema2a, shot, side, sine, slpr, Smox, so, sol, spen, Spg7, spi, stai, stc, syd, Syx1A, Ten-m, tgo,
tilB, tin, tok, tor, trio, trn, trol, tup, tutl, Ubx, unc, unc-104, Unc-115a, unc-5, uncl, vari, vvl, zfh1
